GO term: 3-demethoxyubiquinone 3-hydroxylase (NADH) activity
Species: Caenorhabditis elegans
Database: Gene Ontology annotations
Description: Catalysis of the reaction: a 5-methoxy-2-methyl-3-(all-trans-polyprenyl)benzoquinone + NADH + O2 = a 3-demethylubiquinone + NAD+ + H2O.
Identifier: GO:0160224
Synonyms: 5-methoxy-2-methyl-3-(all-trans-polyprenyl)benzoquinone,NADH:oxygen oxidoreductase (5-hydroxylating) activity
Parent terms: is a oxidoreductase activity, acting on paired donors, with incorporation or reduction of molecular oxygen, NAD(P)H as one donor, and incorporation of one atom of oxygen
Aspect: molecular function
Evidence codes: IBA biological aspect of ancestor; IEA electronic annotation

Genes annotated directly (1):
- clk-1 (NADPH-dependent 3-demethoxyubiquinone 3-hydroxylase, mitochondrial): enables, IEA; IBA
